skeletal system morphogenesis
Homo sapiens, miEAA, miRPathDB GO Biological process mature

microRNAs (26):
hsa-miR-101-3p, hsa-miR-127-3p, hsa-miR-133b, hsa-miR-141-3p, hsa-miR-143-3p, hsa-miR-18a-5p, hsa-miR-196a-5p, hsa-miR-196b-5p, hsa-miR-199a-5p, hsa-miR-200a-3p, hsa-miR-200b-3p, hsa-miR-200c-3p, hsa-miR-203a-3p, hsa-miR-205-5p, hsa-miR-214-3p, hsa-miR-219a-5p, hsa-miR-22-3p, hsa-miR-29b-1-5p, hsa-miR-29b-3p, hsa-miR-300, hsa-miR-34c-5p, hsa-miR-429, hsa-miR-451a, hsa-miR-497-5p, hsa-miR-5003-5p,
hsa-miR-6820-5p
